dipeptide transmembrane transporter activity
Gallus gallus, Gene Ontology annotations

Enables the transfer of a dipeptide from one side of a membrane to the other. A dipeptide is a combination of two amino acids linked together by a peptide (-CO-NH-) bond.

Identifier: GO:0071916
Parent terms: is a oligopeptide transmembrane transporter activity
Child terms with annotated genes: dipeptide uniporter activity (1)
Aspect: molecular function
Evidence codes: IBA biological aspect of ancestor; IEA electronic annotation

Genes annotated directly (2):
- SLC15A2 (solute carrier family 15 member 2): enables, IBA; IEA
- SLC15A4 (solute carrier family 15 member 4): enables, IBA; IEA

Further genes annotated to more specific terms (1):
MFSD1
